centronuclear myopathy 4
Rattus norvegicus, Alliance of Genome Resources disease annotations

An autosomal dominant centronuclear myopathy that has material basis in heterozygous mutation in CCDC78 on 16p13.3.

Identifier: DOID:0111224
Synonyms: CCDC78-RELATED CONDITION; CNM4; CONGENITAL MYOPATHY WITH INTERNAL NUCLEI AND ATYPICAL CORES
Parent terms: is a autosomal dominant centronuclear myopathy; is a congenital structural myopathy
Evidence codes: IEA electronic annotation

Associated genes (1):
- Ccdc78 (coiled-coil domain containing 78): implicated via orthology, IEA based on CCDC78 (Hsa)
